# pointed-end actin filament capping

Organism: Sus scrofa
Source: Gene Ontology annotations
Aspect: biological process
Evidence codes: IEA electronic annotation

The binding of a protein or protein complex to the pointed (or minus) end of an actin filament, thus preventing the addition, exchange or removal of further actin subunits.

Genes annotated directly: involved in, IEA (7):
TMOD1 FRMD4B LMOD2 TMOD4 TMOD2 LMOD1 TMOD3

Identifier: GO:0051694
Synonyms: minus-end actin filament capping activity; minus-end F-actin capping activity; pointed-end actin capping activity; pointed-end F-actin capping activity
Parent terms: is a actin filament capping
